# prechordal plate formation

Organism: Mus musculus
Source: Gene Ontology annotations
Aspect: biological process
Evidence codes: IMP mutant phenotype

The formation of the prechordal plate. The prechordal plate is a thickening of the endoderm at the cranial end of the primitive streak formed by the involution of Spemann's organizer cells. The prechordal plate and the notochord induce the formation of the neural plate from the overlying ectodermal cells.

Genes annotated directly (1):
- Ssbp3 (single-stranded DNA binding protein 3): involved in, IMP PMID:15857913

Identifier: GO:0021501
Parent terms: is a anatomical structure formation involved in morphogenesis; part of nervous system development
